Disease: pemphigus
Species: Caenorhabditis elegans
Database: Alliance of Genome Resources disease annotations
Description: An autoimmune disease of skin and connective tissue that is characterized by blistering of the outer layer of the skin and mucous membranes (mouth, nose, throat, eyes, and genitals), causing lesions and blisters that are easily ruptured.
Identifier: DOID:9182
Parent terms: is a autoimmune disease of skin and connective tissue; is a bullous skin disease
Child terms with annotated genes: Hailey-Hailey disease (4)
Evidence codes: IEA electronic annotation

Associated genes (9):
- ctl-1 (Catalase-2): marker via orthology, IEA based on CAT (Hsa)
- ctl-2 (Peroxisomal catalase 1): marker via orthology, IEA based on CAT (Hsa)
- ctl-3 (Catalase): marker via orthology, IEA based on CAT (Hsa)
- scav-1 (SCAVenger receptor (CD36 family) related): implicated via orthology, IEA based on CD36 (Hsa)
- scav-2 (SCAVenger receptor (CD36 family) related): implicated via orthology, IEA based on CD36 (Hsa)
- scav-3 (Sensory neuron membrane protein 2): implicated via orthology, IEA based on CD36 (Hsa)
- scav-4 (SCAVenger receptor (CD36 family) related): implicated via orthology, IEA based on CD36 (Hsa)
- scav-5 (SCAVenger receptor (CD36 family) related): implicated via orthology, IEA based on CD36 (Hsa)
- scav-6 (SCAVenger receptor (CD36 family) related): implicated via orthology, IEA based on CD36 (Hsa)

Further genes annotated to more specific terms (4):
mca-1, mca-2, mca-3, pmr-1
